# T Memory Cells

Organism: Homo sapiens
Source: Enrichr library PanglaoDB Augmented 2021
Set type: marker genes of a cell type
Resource: https://panglaodb.se/

Genes (133):
ACAP1, ACP5, APBB1IP, ARHGAP15, ARHGAP25, ARHGAP30, ARHGAP45, ARHGAP9, ARHGEF1, BCL2, BIN2, C16orf54, CCR5, CCR6, CCR7, CD2, CD244, CD247, CD27, CD28, CD300A, CD3D, CD3E, CD3G, CD4,
CD40LG, CD48, CD5, CD52, CD53, CD6, CD69, CD7, CD96, CEACAM21, CST7, CTSW, CXCR3, CXCR6, CYTH4, CYTIP, DGKA, DOK2, DPEP2, ENPP1, EPSTI1, EVI2B, GBP5, GIMAP1, GIMAP2,
GIMAP4, GIMAP5, GIMAP7, GMFG, GNLY, GPR171, GPR174, GPR65, GRAP2, GVINP1, GZMA, GZMB, GZMH, GZMK, HCST, ICOS, IKZF1, IL10RA, IL16, IL18RAP, IL2RG, IL7R, ITGAE, ITGAL, ITGB5,
ITGB7, ITK, JAML, KLRB1, KPNA4, LAT, LCK, LCP2, LEF1, LSP1, LTB, LY9, MYO1G, NCR3, NKG7, P2RY10, PARVG, PRF1, PSTPIP1, PTPRC, PTPRCAP, PYHIN1, RAPGEF6, RASAL3, RHOH,
S100A8, S100A9, S1PR4, SASH3, SATB1, SELL, SELPLG, SEPTIN1, SH2D1A, SIRPG, SIT1, SKAP1, SLA, SLAMF1, SLAMF6, SNX20, SP100, TAGAP, TBC1D10C, TBX21, TCF7, THEMIS, TIGIT, TMC8, TNFSF8,
TRAC, TRAF3IP3, TRAT1, TRBC1, TRBC2, TRBV7-2, UBASH3A, ZAP70
